Dowling-Degos Disease
Homo sapiens, Harmonizome dataset DisGeNET Gene-Disease Associations

A pigmentation disease characterized by a reticulate pattern of abnormally dark skin coloring, particularly in the body's folds and creases. (Human Disease Ontology, DOID_0060256)

Link: https://www.disgenet.org/browser/0/1/0/C3714534
Set type: disease
Association: gene-disease associations curated from genetic association studies
Measurement: genetic association by data aggregation from genome-wide association and other genetic association studies

Genes (51):
DCT CFHR5 TYRP1 FTO POFUT1 SET LTA NFKB1 HNRNPA1 CCN2 CSF1 LZTR1 IGF1 IL1B TNF IL6 ACAN ANG SERPINA6 EGR3 DDT SMC1A SIRT1 COL9A2 TAC1
SHBG SPTBN2 CTNNB1 TBPL1 TRPC3 DDTL TGFBR2 SYNGAP1 POGLUT1 PSENEN IL4 COMT TGFB1 LEP KRT5 TRPV1 IL5 RANBP2 ADAM10 CFH COL9A3 TRPC6 PTH1R OPA1 CXCL8
EGF
